Organism: Homo sapiens
Source: TransmiR v3, ChIP-seq

Level 1: binding at a predicted promoter (370):
hsa-let-7a-3, hsa-let-7b, hsa-mir-10392, hsa-mir-10393, hsa-mir-10394, hsa-mir-10395, hsa-mir-10396a, hsa-mir-10396b, hsa-mir-10397, hsa-mir-10398, hsa-mir-10399, hsa-mir-10400, hsa-mir-10401, hsa-mir-10523, hsa-mir-10525, hsa-mir-10526, hsa-mir-10527, hsa-mir-10a, hsa-mir-11401, hsa-mir-1179, hsa-mir-1184-1, hsa-mir-1184-2, hsa-mir-1184-3, hsa-mir-1205, hsa-mir-1206,
hsa-mir-1207, hsa-mir-12114, hsa-mir-12115, hsa-mir-12118, hsa-mir-12119, hsa-mir-12121, hsa-mir-12122, hsa-mir-12127, hsa-mir-12128, hsa-mir-12130, hsa-mir-12131, hsa-mir-12132, hsa-mir-12133, hsa-mir-12135, hsa-mir-12136, hsa-mir-1225, hsa-mir-1228, hsa-mir-1231, hsa-mir-1234, hsa-mir-124-3, hsa-mir-1244-2, hsa-mir-1250, hsa-mir-1251, hsa-mir-1252, hsa-mir-125b-1,
hsa-mir-1260a, hsa-mir-1267, hsa-mir-1268a, hsa-mir-1272, hsa-mir-128-2, hsa-mir-1283-1, hsa-mir-1285-2, hsa-mir-129-2, hsa-mir-1302-10, hsa-mir-1302-2, hsa-mir-1302-3, hsa-mir-1302-9, hsa-mir-1305, hsa-mir-130a, hsa-mir-130b, hsa-mir-132, hsa-mir-1323, hsa-mir-135a-2, hsa-mir-138-1, hsa-mir-146b, hsa-mir-1470, hsa-mir-151b, hsa-mir-153-1, hsa-mir-1538, hsa-mir-184,
hsa-mir-1843, hsa-mir-190a, hsa-mir-190b, hsa-mir-192, hsa-mir-193b, hsa-mir-194-2, hsa-mir-195, hsa-mir-196b, hsa-mir-197, hsa-mir-203b, hsa-mir-2117, hsa-mir-212, hsa-mir-219a-1, hsa-mir-221, hsa-mir-222, hsa-mir-23b, hsa-mir-24-1, hsa-mir-2682, hsa-mir-26a-1, hsa-mir-27b, hsa-mir-301b, hsa-mir-3124, hsa-mir-3134, hsa-mir-3143, hsa-mir-3145,
hsa-mir-3147, hsa-mir-3155b, hsa-mir-3158-2, hsa-mir-3159, hsa-mir-3166, hsa-mir-3178, hsa-mir-3180-1, hsa-mir-3180-2, hsa-mir-3180-3, hsa-mir-3180-4, hsa-mir-3180-5, hsa-mir-3183, hsa-mir-3184, hsa-mir-3185, hsa-mir-3188, hsa-mir-3190, hsa-mir-3197, hsa-mir-3199-1, hsa-mir-320b-1, hsa-mir-320e, hsa-mir-330, hsa-mir-338, hsa-mir-33b, hsa-mir-342, hsa-mir-34b,
hsa-mir-34c, hsa-mir-3529, hsa-mir-3622b, hsa-mir-3648-1, hsa-mir-3648-2, hsa-mir-3649, hsa-mir-3650, hsa-mir-365a, hsa-mir-3660, hsa-mir-3661, hsa-mir-3663, hsa-mir-3664, hsa-mir-3678, hsa-mir-3688-2, hsa-mir-3689a, hsa-mir-3689b, hsa-mir-3689c, hsa-mir-3689d-1, hsa-mir-3689d-2, hsa-mir-3689e, hsa-mir-3689f, hsa-mir-371b, hsa-mir-374a, hsa-mir-374b, hsa-mir-378i,
hsa-mir-3908, hsa-mir-3913-1, hsa-mir-3913-2, hsa-mir-3918, hsa-mir-3919, hsa-mir-3921, hsa-mir-3925, hsa-mir-3926-2, hsa-mir-3927, hsa-mir-3928, hsa-mir-3943, hsa-mir-3978, hsa-mir-421, hsa-mir-422a, hsa-mir-424, hsa-mir-4252, hsa-mir-4256, hsa-mir-4260, hsa-mir-4276, hsa-mir-4279, hsa-mir-4284, hsa-mir-4293, hsa-mir-4296, hsa-mir-4298, hsa-mir-4299,
hsa-mir-4304, hsa-mir-4312, hsa-mir-4322, hsa-mir-4425, hsa-mir-4429, hsa-mir-4436a, hsa-mir-4442, hsa-mir-4443, hsa-mir-4444-2, hsa-mir-4464, hsa-mir-4465, hsa-mir-4472-1, hsa-mir-4472-2, hsa-mir-4477a, hsa-mir-4480, hsa-mir-4486, hsa-mir-4492, hsa-mir-4501, hsa-mir-4505, hsa-mir-4508, hsa-mir-4513, hsa-mir-4514, hsa-mir-4516, hsa-mir-4520-2, hsa-mir-4521,
hsa-mir-4529, hsa-mir-4530, hsa-mir-4536-1, hsa-mir-4536-2, hsa-mir-455, hsa-mir-4638, hsa-mir-4645, hsa-mir-4660, hsa-mir-4666a, hsa-mir-4674, hsa-mir-4678, hsa-mir-4683, hsa-mir-4686, hsa-mir-4687, hsa-mir-4692, hsa-mir-4697, hsa-mir-4699, hsa-mir-4710, hsa-mir-4712, hsa-mir-4713, hsa-mir-4715, hsa-mir-4716, hsa-mir-4731, hsa-mir-4733, hsa-mir-4734,
hsa-mir-4737, hsa-mir-4739, hsa-mir-4746, hsa-mir-4751, hsa-mir-4754, hsa-mir-4757, hsa-mir-4763, hsa-mir-4767, hsa-mir-4785, hsa-mir-4790, hsa-mir-4802, hsa-mir-4803, hsa-mir-486-1, hsa-mir-497, hsa-mir-498, hsa-mir-5002, hsa-mir-5004, hsa-mir-503, hsa-mir-5087, hsa-mir-5093, hsa-mir-512-1, hsa-mir-512-2, hsa-mir-515-1, hsa-mir-515-2, hsa-mir-5186,
hsa-mir-5188, hsa-mir-519c, hsa-mir-519e, hsa-mir-520a, hsa-mir-520e, hsa-mir-520f, hsa-mir-526b, hsa-mir-545, hsa-mir-548ak, hsa-mir-548ap, hsa-mir-548d-2, hsa-mir-548f-3, hsa-mir-548q, hsa-mir-548v, hsa-mir-548z, hsa-mir-5580, hsa-mir-5584, hsa-mir-563, hsa-mir-564, hsa-mir-568, hsa-mir-5684, hsa-mir-5692c-2, hsa-mir-5693, hsa-mir-5694, hsa-mir-5696,
hsa-mir-5698, hsa-mir-570, hsa-mir-5700, hsa-mir-5703, hsa-mir-5704, hsa-mir-5707, hsa-mir-5708, hsa-mir-5787, hsa-mir-584, hsa-mir-596, hsa-mir-604, hsa-mir-605, hsa-mir-606, hsa-mir-6073, hsa-mir-6077, hsa-mir-6080, hsa-mir-6081, hsa-mir-6083, hsa-mir-6089-1, hsa-mir-6090, hsa-mir-6129, hsa-mir-6131, hsa-mir-6132, hsa-mir-626, hsa-mir-639,
hsa-mir-642a, hsa-mir-6499, hsa-mir-651, hsa-mir-6510, hsa-mir-6511a-2, hsa-mir-652, hsa-mir-6529, hsa-mir-657, hsa-mir-663a, hsa-mir-670, hsa-mir-6715b, hsa-mir-6716, hsa-mir-6724-1, hsa-mir-6724-2, hsa-mir-6724-3, hsa-mir-6724-4, hsa-mir-6731, hsa-mir-6742, hsa-mir-6745, hsa-mir-6757, hsa-mir-6765, hsa-mir-6770-2, hsa-mir-6774, hsa-mir-6777, hsa-mir-6782,
hsa-mir-6784, hsa-mir-6791, hsa-mir-6796, hsa-mir-6815, hsa-mir-6828, hsa-mir-6859-2, hsa-mir-6860, hsa-mir-6880, hsa-mir-7-2, hsa-mir-7-3, hsa-mir-711, hsa-mir-7112, hsa-mir-7152, hsa-mir-7155, hsa-mir-718, hsa-mir-7844, hsa-mir-7845, hsa-mir-7846, hsa-mir-7847, hsa-mir-7848, hsa-mir-7850, hsa-mir-7853, hsa-mir-7855, hsa-mir-7978, hsa-mir-8057,
hsa-mir-8059, hsa-mir-8065, hsa-mir-8070, hsa-mir-8076, hsa-mir-8078, hsa-mir-8083, hsa-mir-8089, hsa-mir-874, hsa-mir-9-1, hsa-mir-9-2, hsa-mir-9-3, hsa-mir-938, hsa-mir-9718, hsa-mir-9851, hsa-mir-9898, hsa-mir-9899, hsa-mir-9902-1, hsa-mir-9902-2, hsa-mir-9903, hsa-mir-9986

Level 2: binding at a promoter supported by high-throughput data (841):
hsa-mir-3973, hsa-mir-3130-2, hsa-mir-6763, hsa-mir-1266, hsa-mir-1180, hsa-mir-7150, hsa-mir-922, hsa-mir-3192, hsa-mir-152, hsa-mir-6793, hsa-mir-4263, hsa-mir-6776, hsa-mir-8085, hsa-mir-7851, hsa-mir-1304, hsa-mir-8086, hsa-mir-6832, hsa-mir-5003, hsa-mir-4438, hsa-mir-638, hsa-mir-8064, hsa-mir-620, hsa-mir-4655, hsa-mir-6084, hsa-mir-196a-1,
hsa-mir-3171, hsa-mir-6740, hsa-mir-551a, hsa-mir-4435-2, hsa-mir-671, hsa-mir-3160-1, hsa-mir-339, hsa-mir-941-3, hsa-mir-4771-2, hsa-mir-6821, hsa-mir-6717, hsa-mir-98, hsa-mir-8072, hsa-mir-6802, hsa-mir-16-1, hsa-mir-6764, hsa-mir-4766, hsa-mir-4668, hsa-mir-5682, hsa-mir-4667, hsa-mir-5096, hsa-mir-548f-2, hsa-mir-8055, hsa-mir-95, hsa-mir-181c,
hsa-mir-3655, hsa-mir-4504, hsa-mir-6826, hsa-mir-3605, hsa-mir-548al, hsa-mir-7856, hsa-mir-6895, hsa-mir-559, hsa-mir-548am, hsa-mir-4315-1, hsa-mir-6500, hsa-mir-5088, hsa-mir-6887, hsa-mir-3176, hsa-mir-5092, hsa-mir-6511a-1, hsa-mir-301a, hsa-mir-16-2, hsa-mir-4723, hsa-mir-6736, hsa-mir-3611, hsa-mir-6864, hsa-mir-193a, hsa-mir-550a-3, hsa-mir-3137,
hsa-mir-5000, hsa-mir-4452, hsa-mir-147b, hsa-mir-1226, hsa-mir-4673, hsa-mir-625, hsa-mir-4436b-1, hsa-mir-7113, hsa-mir-1301, hsa-mir-4634, hsa-mir-3196, hsa-mir-1537, hsa-mir-6124, hsa-mir-6861, hsa-mir-148a, hsa-mir-218-2, hsa-mir-6884, hsa-mir-449a, hsa-mir-1910, hsa-mir-3610, hsa-mir-581, hsa-mir-576, hsa-mir-3613, hsa-mir-3920, hsa-mir-4657,
hsa-mir-30b, hsa-mir-5089, hsa-mir-4479, hsa-mir-943, hsa-mir-6165, hsa-mir-6785, hsa-mir-4512, hsa-mir-6781, hsa-mir-4728, hsa-mir-6855, hsa-mir-3662, hsa-mir-7-1, hsa-mir-6769b, hsa-mir-1282, hsa-mir-20a, hsa-mir-181d, hsa-mir-1249, hsa-mir-501, hsa-mir-185, hsa-mir-375, hsa-mir-1229, hsa-mir-4259, hsa-mir-4422, hsa-mir-1255a, hsa-mir-3153,
hsa-mir-7976, hsa-mir-1302-4, hsa-mir-7157, hsa-mir-1256, hsa-mir-6876, hsa-mir-4695, hsa-mir-1227, hsa-mir-1293, hsa-mir-6894, hsa-mir-1306, hsa-mir-1273d, hsa-mir-4804, hsa-mir-3177, hsa-mir-3671, hsa-mir-4760, hsa-mir-1284, hsa-mir-3912, hsa-mir-15a, hsa-mir-1909, hsa-mir-183, hsa-mir-6885, hsa-mir-4515, hsa-mir-585, hsa-mir-7854, hsa-mir-550a-2,
hsa-mir-483, hsa-mir-582, hsa-mir-6883, hsa-mir-4467, hsa-mir-4724, hsa-mir-766, hsa-mir-3064, hsa-mir-4653, hsa-mir-4793, hsa-mir-6829, hsa-mir-6732, hsa-mir-593, hsa-mir-4720, hsa-mir-600, hsa-mir-548ar, hsa-mir-4525, hsa-mir-603, hsa-mir-554, hsa-mir-203a, hsa-mir-3659, hsa-mir-7705, hsa-mir-548ac, hsa-mir-1262, hsa-mir-19a, hsa-mir-1273c,
hsa-mir-4434, hsa-mir-621, hsa-mir-4714, hsa-mir-6502, hsa-mir-619, hsa-mir-4329, hsa-mir-941-4, hsa-mir-4511, hsa-mir-933, hsa-mir-500b, hsa-mir-574, hsa-mir-1289-1, hsa-mir-100, hsa-mir-7641-2, hsa-mir-3607, hsa-mir-556, hsa-mir-6825, hsa-mir-5582, hsa-mir-141, hsa-mir-378d-2, hsa-mir-3199-2, hsa-mir-616, hsa-mir-4797, hsa-mir-4755, hsa-mir-4782,
hsa-mir-1302-11, hsa-mir-548aq, hsa-mir-340, hsa-mir-562, hsa-mir-4706, hsa-mir-99b, hsa-mir-6505, hsa-mir-8066, hsa-mir-6738, hsa-mir-181b-1, hsa-let-7c, hsa-mir-4485, hsa-mir-3155a, hsa-mir-3136, hsa-mir-3972, hsa-mir-3128, hsa-mir-449c, hsa-mir-188, hsa-mir-5192, hsa-mir-6875, hsa-mir-630, hsa-mir-6838, hsa-mir-6762, hsa-mir-548n, hsa-mir-643,
hsa-mir-6849, hsa-mir-1200, hsa-mir-555, hsa-mir-1236, hsa-mir-181a-1, hsa-mir-3122, hsa-mir-6888, hsa-mir-1271, hsa-mir-191, hsa-mir-941-2, hsa-mir-548k, hsa-mir-6729, hsa-mir-4659a, hsa-mir-609, hsa-mir-4707, hsa-mir-1273f, hsa-mir-4786, hsa-mir-4285, hsa-mir-8075, hsa-mir-6840, hsa-mir-6859-3, hsa-mir-2355, hsa-mir-4742, hsa-mir-548as, hsa-mir-4738,
hsa-mir-3150a, hsa-mir-181b-2, hsa-mir-6820, hsa-mir-6851, hsa-mir-1287, hsa-mir-548f-1, hsa-mir-4306, hsa-mir-4517, hsa-mir-6804, hsa-mir-6752, hsa-mir-6750, hsa-mir-7109, hsa-mir-653, hsa-mir-3165, hsa-mir-579, hsa-mir-3680-1, hsa-mir-7114, hsa-mir-6858, hsa-mir-3615, hsa-mir-4523, hsa-mir-4672, hsa-mir-4308, hsa-mir-561, hsa-mir-612, hsa-mir-595,
hsa-mir-4320, hsa-mir-3680-2, hsa-mir-4639, hsa-mir-6870, hsa-mir-3658, hsa-mir-4506, hsa-let-7a-2, hsa-let-7f-2, hsa-mir-5189, hsa-mir-6839, hsa-mir-3679, hsa-mir-362, hsa-mir-3653, hsa-mir-4451, hsa-mir-4999, hsa-mir-4789, hsa-mir-580, hsa-mir-4779, hsa-mir-4762, hsa-mir-4781, hsa-mir-18a, hsa-mir-32, hsa-mir-320b-2, hsa-mir-6794, hsa-mir-6075,
hsa-mir-548c, hsa-mir-3200, hsa-mir-200c, hsa-mir-761, hsa-mir-6862-1, hsa-mir-7704, hsa-mir-2909, hsa-mir-1243, hsa-mir-6818, hsa-mir-1286, hsa-mir-6780b, hsa-mir-4427, hsa-mir-6751, hsa-mir-4281, hsa-mir-661, hsa-mir-1289-2, hsa-mir-5090, hsa-mir-326, hsa-mir-34a, hsa-mir-125a, hsa-mir-617, hsa-mir-5706, hsa-mir-637, hsa-mir-3944, hsa-mir-3158-1,
hsa-mir-4787, hsa-mir-3179-4, hsa-mir-4677, hsa-mir-4658, hsa-mir-181a-2, hsa-mir-6836, hsa-mir-22, hsa-mir-96, hsa-mir-532, hsa-mir-5692b, hsa-mir-4469, hsa-mir-4470, hsa-mir-4665, hsa-mir-365b, hsa-mir-6890, hsa-mir-3939, hsa-mir-7843, hsa-mir-744, hsa-mir-4701, hsa-mir-1255b-2, hsa-mir-425, hsa-mir-6735, hsa-mir-613, hsa-mir-6823, hsa-mir-6721,
hsa-mir-345, hsa-mir-4323, hsa-mir-6813, hsa-mir-25, hsa-mir-618, hsa-mir-4765, hsa-mir-640, hsa-mir-6759, hsa-mir-548h-1, hsa-mir-676, hsa-mir-4756, hsa-mir-769, hsa-mir-1277, hsa-mir-6778, hsa-mir-4441, hsa-mir-4796, hsa-mir-30a, hsa-mir-4435-1, hsa-mir-608, hsa-mir-641, hsa-mir-6889, hsa-mir-4426, hsa-mir-4526, hsa-mir-6787, hsa-mir-6854,
hsa-mir-5699, hsa-mir-6812, hsa-mir-2861, hsa-mir-6877, hsa-mir-3162, hsa-mir-7106, hsa-mir-101-1, hsa-mir-624, hsa-mir-3677, hsa-mir-591, hsa-mir-6070, hsa-mir-4498, hsa-mir-4784, hsa-mir-588, hsa-mir-5588, hsa-mir-101-2, hsa-mir-3135a, hsa-mir-4648, hsa-mir-6842, hsa-mir-4741, hsa-mir-6079, hsa-mir-2052, hsa-mir-590, hsa-mir-6856, hsa-mir-5586,
hsa-mir-4637, hsa-mir-548o-2, hsa-mir-548s, hsa-mir-664b, hsa-mir-4632, hsa-mir-6726, hsa-mir-6786, hsa-mir-4664, hsa-mir-6824, hsa-mir-6737, hsa-mir-4635, hsa-mir-3126, hsa-mir-4257, hsa-mir-1281, hsa-mir-2116, hsa-mir-4726, hsa-mir-4775, hsa-mir-3173, hsa-mir-4669, hsa-mir-4646, hsa-mir-6773, hsa-mir-6831, hsa-mir-4722, hsa-mir-4691, hsa-mir-6873,
hsa-mir-1915, hsa-mir-3941, hsa-mir-571, hsa-mir-4680, hsa-mir-6728, hsa-let-7i, hsa-mir-1183, hsa-mir-4473, hsa-mir-6125, hsa-mir-33a, hsa-mir-6868, hsa-mir-4750, hsa-mir-7161, hsa-mir-5187, hsa-mir-224, hsa-mir-28, hsa-mir-3121, hsa-mir-3917, hsa-mir-4448, hsa-mir-942, hsa-mir-1908, hsa-mir-1294, hsa-mir-4519, hsa-mir-1278, hsa-mir-3164,
hsa-mir-4522, hsa-mir-4503, hsa-mir-1290, hsa-mir-3652, hsa-mir-6734, hsa-mir-6758, hsa-mir-6843, hsa-mir-1248, hsa-mir-4292, hsa-mir-6511b-1, hsa-mir-4700, hsa-mir-3975, hsa-mir-939, hsa-mir-30c-2, hsa-mir-6846, hsa-mir-5095, hsa-mir-6743, hsa-mir-6766, hsa-mir-29b-2, hsa-mir-548an, hsa-mir-3179-1, hsa-mir-6780a, hsa-mir-6733, hsa-mir-636, hsa-mir-103a-2,
hsa-mir-4654, hsa-mir-1199, hsa-mir-6754, hsa-mir-6770-1, hsa-mir-3163, hsa-mir-1288, hsa-mir-2277, hsa-mir-4301, hsa-mir-6508, hsa-mir-3614, hsa-mir-4458, hsa-mir-4461, hsa-mir-558, hsa-mir-3684, hsa-mir-586, hsa-mir-4729, hsa-mir-4258, hsa-mir-5697, hsa-mir-6133, hsa-mir-1285-1, hsa-mir-660, hsa-mir-502, hsa-mir-3193, hsa-mir-2467, hsa-mir-6867,
hsa-mir-3936, hsa-mir-940, hsa-mir-6834, hsa-mir-659, hsa-mir-3194, hsa-mir-452, hsa-mir-1204, hsa-mir-544b, hsa-mir-6822, hsa-mir-7706, hsa-mir-3189, hsa-mir-4688, hsa-mir-548u, hsa-mir-2278, hsa-mir-615, hsa-mir-155, hsa-mir-4753, hsa-mir-3138, hsa-mir-5581, hsa-mir-1469, hsa-mir-1343, hsa-mir-6799, hsa-mir-548j, hsa-mir-6761, hsa-let-7a-1,
hsa-mir-6760, hsa-mir-6816, hsa-mir-4800, hsa-mir-5190, hsa-mir-1303, hsa-mir-6809, hsa-mir-2110, hsa-mir-4307, hsa-mir-4747, hsa-mir-6790, hsa-mir-3657, hsa-mir-4685, hsa-mir-3125, hsa-mir-6801, hsa-mir-4633, hsa-mir-3960, hsa-mir-4774, hsa-mir-5585, hsa-mir-30c-1, hsa-mir-4749, hsa-mir-6835, hsa-mir-4709, hsa-mir-6817, hsa-mir-941-5, hsa-mir-3175,
hsa-mir-489, hsa-mir-6730, hsa-mir-3609, hsa-mir-765, hsa-mir-708, hsa-mir-8485, hsa-mir-491, hsa-mir-1292, hsa-mir-4681, hsa-mir-1181, hsa-mir-647, hsa-mir-1291, hsa-mir-6878, hsa-mir-6844, hsa-mir-4764, hsa-mir-106b, hsa-mir-6819, hsa-mir-6748, hsa-mir-4424, hsa-mir-578, hsa-mir-125b-2, hsa-mir-4745, hsa-mir-6881, hsa-mir-6869, hsa-mir-567,
hsa-mir-548e, hsa-mir-6891, hsa-mir-3139, hsa-mir-760, hsa-mir-4482, hsa-mir-6892, hsa-mir-3161, hsa-mir-3942, hsa-mir-8077, hsa-mir-6775, hsa-mir-92b, hsa-mir-675, hsa-mir-500a, hsa-mir-6767, hsa-mir-6882, hsa-mir-3926-1, hsa-mir-4444-1, hsa-mir-6509, hsa-mir-6783, hsa-mir-3198-2, hsa-mir-2276, hsa-mir-4642, hsa-mir-632, hsa-mir-3181, hsa-mir-3938,
hsa-mir-429, hsa-mir-4499, hsa-mir-6848, hsa-mir-1237, hsa-mir-6746, hsa-mir-6719, hsa-mir-6866, hsa-mir-589, hsa-mir-7108, hsa-mir-548a-3, hsa-mir-4457, hsa-mir-1268b, hsa-mir-5010, hsa-mir-6850, hsa-mir-1178, hsa-mir-139, hsa-mir-611, hsa-mir-4326, hsa-mir-92a-1, hsa-mir-6769a, hsa-mir-5094, hsa-mir-148b, hsa-mir-4315-2, hsa-mir-423, hsa-mir-6827,
hsa-mir-6811, hsa-mir-628, hsa-mir-1914, hsa-mir-7110, hsa-mir-5008, hsa-mir-3116-1, hsa-mir-6865, hsa-mir-6741, hsa-mir-4453, hsa-mir-1296, hsa-mir-1224, hsa-mir-3656, hsa-mir-6501, hsa-mir-5006, hsa-mir-5687, hsa-mir-4777, hsa-mir-3157, hsa-mir-4640, hsa-mir-200a, hsa-mir-6753, hsa-mir-4676, hsa-mir-627, hsa-mir-6755, hsa-mir-6511b-2, hsa-mir-6798,
hsa-mir-30d, hsa-mir-575, hsa-mir-454, hsa-mir-607, hsa-mir-6504, hsa-mir-5001, hsa-mir-6797, hsa-mir-26b, hsa-mir-135b, hsa-mir-1539, hsa-mir-153-2, hsa-mir-4644, hsa-mir-484, hsa-mir-1233-2, hsa-mir-1238, hsa-mir-6874, hsa-mir-1913, hsa-mir-6805, hsa-mir-5579, hsa-mir-5047, hsa-mir-17, hsa-mir-4449, hsa-mir-1244-1, hsa-mir-8063, hsa-mir-614,
hsa-mir-550a-1, hsa-mir-128-1, hsa-mir-5587, hsa-mir-1233-1, hsa-mir-29c, hsa-mir-3916, hsa-mir-548b, hsa-mir-99a, hsa-mir-3909, hsa-mir-6516, hsa-mir-4768, hsa-mir-548l, hsa-mir-548aa-2, hsa-mir-597, hsa-mir-1825, hsa-mir-1273g, hsa-mir-569, hsa-mir-5009, hsa-mir-6772, hsa-mir-4795, hsa-mir-548at, hsa-mir-4769, hsa-mir-3170, hsa-mir-15b, hsa-mir-3191,
hsa-mir-210, hsa-mir-4647, hsa-mir-4690, hsa-mir-4799, hsa-mir-6513, hsa-mir-6845, hsa-mir-26a-2, hsa-mir-4440, hsa-mir-7974, hsa-mir-4727, hsa-mir-3691, hsa-mir-5695, hsa-mir-553, hsa-mir-3692, hsa-mir-6893, hsa-mir-877, hsa-mir-1254-1, hsa-mir-6847, hsa-mir-449b, hsa-mir-6859-1, hsa-mir-6814, hsa-mir-623, hsa-mir-5091, hsa-mir-644a, hsa-mir-4446,
hsa-mir-4459, hsa-mir-5690, hsa-mir-6789, hsa-mir-1276, hsa-mir-634, hsa-mir-8082, hsa-mir-6739, hsa-mir-6833, hsa-mir-6747, hsa-mir-4651, hsa-mir-7107, hsa-mir-4725, hsa-mir-4743, hsa-mir-6792, hsa-mir-583, hsa-mir-6871, hsa-mir-4671, hsa-mir-6807, hsa-mir-5194, hsa-let-7e, hsa-mir-3935, hsa-mir-3133, hsa-mir-3620, hsa-mir-200b, hsa-mir-6872,
hsa-mir-1322, hsa-mir-3619, hsa-mir-635, hsa-mir-6830, hsa-mir-6514, hsa-mir-548aw, hsa-mir-6853, hsa-mir-7703, hsa-mir-378a, hsa-mir-6727, hsa-mir-6862-2, hsa-mir-6810, hsa-mir-3140, hsa-mir-4744, hsa-mir-6515, hsa-mir-378g, hsa-mir-378j, hsa-mir-4730, hsa-mir-103a-1, hsa-mir-5688, hsa-mir-19b-1, hsa-mir-6768, hsa-mir-3132, hsa-mir-140, hsa-mir-3922,
hsa-mir-941-1, hsa-mir-3651, hsa-mir-107, hsa-mir-1203, hsa-mir-4663, hsa-mir-6803, hsa-mir-3654, hsa-mir-7111, hsa-mir-1253, hsa-mir-3146, hsa-mir-4421, hsa-mir-3618, hsa-mir-601, hsa-mir-6806, hsa-mir-4761, hsa-mir-149, hsa-mir-6852, hsa-mir-4641, hsa-mir-182, hsa-mir-320a, hsa-mir-6749, hsa-mir-3940, hsa-let-7g, hsa-mir-3115, hsa-mir-6886,
hsa-mir-3202-1, hsa-mir-3621, hsa-mir-4721, hsa-mir-6879, hsa-mir-937, hsa-mir-921, hsa-mir-499a, hsa-mir-4295, hsa-mir-6770-3, hsa-mir-5191, hsa-mir-324, hsa-mir-6800, hsa-mir-4534, hsa-mir-762, hsa-mir-21, hsa-let-7d, hsa-mir-4698, hsa-mir-629, hsa-mir-548d-1, hsa-mir-4474, hsa-mir-6837, hsa-mir-548bb, hsa-mir-93, hsa-mir-3127, hsa-mir-664a,
hsa-mir-3666, hsa-mir-6857, hsa-mir-126, hsa-mir-186, hsa-mir-6779, hsa-mir-1307, hsa-mir-151a, hsa-mir-4500, hsa-let-7f-1, hsa-mir-658, hsa-mir-205, hsa-mir-4748, hsa-mir-30e, hsa-mir-648, hsa-mir-3174, hsa-mir-6506

Transcription factor: HIF1A (hypoxia inducible factor 1 subunit alpha)
